Organism: Homo sapiens
Source: Harmonizome dataset PFOCR Pathway Figure Associations 2024
Set type: pathway
Association: protein-pathway associations extracted from figures in published literature
Measurement: association by literature curation

Genes (15):
ACE, ATM, CASP3, CSF2RB, CTSB, CTSL, DCN, FGF2, GSN, IL18, LGALS3, MYD88, NLRC4, PTPRO, STAT3

Gene list: PMC2894843__F3
Ingenuity Pathway Assist (IPA) analysis of significant genes involved in cell death (Pathway Figure Optical Character Recognition, )
Study: PMC2894843
Link: https://pfocr.wikipathways.org/figures/PMC2894843__F3.html
